Gene list: Myoclonus
Species: Homo sapiens
Database: Harmonizome dataset CTD Gene-Disease Associations
Description: Very brief, involuntary random muscular contractions occurring at rest, in response to sensory stimuli, or accompanying voluntary movements. (Human Phenotype Ontology, HP_0001336)
Link: http://ctdbase.org/detail.go?type=disease&acc=MESH:D009207
Set type: disease
Association: gene-disease associations by manual literature curation
Measurement: association by literature curation

Genes (318):
MECP2, CYP3A4, SLC22A2, CASP3, KCNH2, FOS, TNF, CYP2D6, MAPK1, BCL2, BDNF, ABCB1, MAPK3, PRL, CAT, BAX, IL6, GABRA1, EGR1, NPY, CYP1A2, NR3C1, DRD2, CYP3A5, JUN,
NOS2, GAD1, IL1B, CYP2C19, CASP7, CREB1, PTGS2, POMC, DRD1, REN, HMOX1, CASP9, ABCC2, CYP2C9, NUPR1, PENK, GABRG2, HTR2A, HTR2C, SLC6A4, HTR1A, SLC22A1, CCL2, AKT1, SLC22A3,
CRH, AVP, TP53, CXCL8, SOD1, IL10, NR1I2, CASP8, TH, VEGFA, INS, NR0B2, OPRM1, SOD2, DEPP1, FGF2, GSK3B, ADRB2, MAPK8, GSTP1, ARC, CYP1A1, DBH, GDPD3, INHBE,
ACHE, CYP2C8, ALDH1A1, APP, WIPI1, NFKBIA, TGFB1, HMGCS1, GAL, NGF, JUNB, ASNS, SLC2A3, GABRB3, TAGLN, FOSB, MPO, CYP2B6, IFNG, CNR1, PARP1, GAD2, ABCG2, MYC, TAC1,
GABRB2, CCL5, ADRB1, EDN1, GABRB1, SCD, FABP1, GNAI2, FNDC4, DDIT3, NPPA, GFAP, NFKB1, ABCB11, RELA, DUSP1, FAS, TRH, BCL2L1, IL1A, GABRA2, ICAM1, LSS, HRH1, CYP2E1,
SERPINA3, NFE2L2, HTR3A, ADRA2A, ABCC4, ABCC1, CALCA, HPN, IGF1, MAOB, CTNNB1, LEP, G6PD, GCLC, VIM, MMP9, STAT3, CHRM1, CCND1, GNAS, CDKN1A, GABRA4, ASAH1, LHB, SLC22A4,
CAMK2A, AGT, HOMER1, PDYN, CES2, GAP43, CXCL1, EGFR, IL4, ABCC3, OPRK1, CDK5, SLC6A2, FN1, MAPK14, PRKCD, CDKN1B, DRD3, SREBF1, GRIK2, XIAP, HTR1B, GOT2, NOS1, CCND3,
GRIN2A, HSPA5, GAST, OXT, KCNJ3, MAOA, CCK, BMP4, PLCG1, FOSL2, GRIA2, EGR2, AP1S1, GRM5, ALB, SERPINE1, GNAI1, HMGCR, TLR4, RELN, GJA1, GADD45A, PRKCB, VGF, SREBF2,
DDC, MCL1, CYP1B1, CEBPB, ST13, NTRK2, ADORA2A, VCAM1, UGT2B17, EIF2AK3, EIF2S1, PPP1R15A, RGS8, SLC17A7, GRIK5, POR, LDLR, GRIN2B, PCNA, SRC, PVALB, CXCL2, PPARG, CAMK4, GRIA1,
EFNA2, CCND2, XBP1, CHRNB2, DHFR, MRPS18B, ADORA1, ADRA1A, IL2, ATF4, PLAT, SULT1A1, PTK2B, PPP1R1B, GDNF, CDK2, JUND, KCNJ6, CLU, BNIP3, GABRD, RGS2, GRIN1, FOSL1, UGT1A1,
NR3C2, CHRNA4, TEX261, SLC6A6, TNFRSF10B, ITGB1, SOS1, BBC3, PPARGC1A, PTK2, ODC1, RB1, SLC22A5, JAK2, TGFA, SERPINI1, DNAJC15, BCL2L11, CDK4, CYCS, TSHB, FASN, GH1, TXN, SLC6A3,
HSPA1A, CREM, FGF21, MTOR, COMT, TRHR, CCNE1, OPRD1, SPP1, PRKCG, NES, ME1, PER1, PRKAR2B, EIF4EBP1, CCL3, INSR, FSHB, ACSL6, FMO1, HCN4, NR1I3, GCLM, TTR, TXNRD1,
CACNA1C, KCNN2, ALAD, GAPDH, HGF, IGFBP1, PRKCZ, TTLL11, KCND3, HERPUD1, ID2, PIGA, CPT1A, NTF3, S100A9, AKT2, ADRB3, UCP2
